# KU812

Organism: Homo sapiens
Source: Harmonizome dataset CCLE Cell Line Gene CNV Profiles
Set type: cell line
Association: gene-cell line associations by copy number variation of gene across cell lines
Measurement: copy number variation by microarray

A immortal human blood cell line cell that has the characteristics: Chronic myelogeneous leukemia, Ph1 chromosome (+),basophi-like cells. (Cell Line Ontology, CLO_0050989)

High copy number (404):
ATP8A1, RB1, SLC22A25, GRXCR1, HLA-DOB, NPHP4, KCTD8, MIR181A1HG, KDM3B, UQCRB, GUF1, GNPDA2, YIPF7, ZFAND3, PLEKHG1, TMEM236, HNRNPCL1, LOC649330, HBS1L, FRMPD2B, CFAP418-AS1, TSTD3P, MYO1D, FAM41C, LIN28B-AS1,
MCHR2-AS1, LINC00115, COQ3, PNISR, USP45, FAXC, CDC16, UPF3A, PPP1R2, PRDM13, HACE1, CCNC, POPDC1-AS1, POPDC3, POPDC1, LINC01128, GPR63, NDUFAF4, UFL1, FHL5, MCHR2, AMD1, PREP, SNX3, SCML4,
LIN28B, TSG1, EPHA7, PRAMEF2, ARMC2, CEP57L1, SESN1, MMS22L, KLHL32, CD164, POU3F2, CCDC162P, FBXL4, GPR6, METTL24, MIR2113, DDO, MANEA, RPF2, GTF3C6, GSTM2P1, GPC6, MTRES1, NR2E1, SIM1,
LINC00222, CFAP206, CDC40, WASF1, PPIL6, MICAL1, SMPD2, HDAC2, MROCKI, MARCKS, CDK19, ZBTB24, ZEB1, SLC16A10, FOXO3, HS3ST5, SLC22A16, AKIRIN2, ORC3, SEC63, CRYBG1, OSTM1, RWDD1, SOBP, ATG5,
PRDM1, CALHM5, PDSS2, CALHM4, CALHM6, TRAPPC3L, LINC01590, SMIM8, C6orf163, ZUP1, FAM162B, KPNA5, RSPH4A, AFG1L, TSPYL1, SPACA1, RFPL4B, DSE, SLC60A2, FIG4, RARS2, SLC35A1, QRSL1, RTN4IP1, PTPRG,
LOC100422737, BEND3, TSPYL4, HTR1E, CGA, SRSF12, PNRC1, PM20D2, ZNF292, GJB7, GABRR1, PATJ, COL10A1, NT5DC1, TPI1P3, RRAGD, UBE2J1, AK9, REV3L, ASF1A, MCM9, MIR548B, TRAF3IP2-AS1, TRAF3IP2, VGLL2,
RFX6, FUT9, GPRC6A, GABRR2, RNGTT, FAM229B, CCN6, TUBE1, LAMA4, LINC02880, MIR4643, GPR158, LOC285762, SNORD50B, SNHG5, SNORD50A, NUS1, GRIK2, TBX18, ROS1, CEP162, RIPPLY2, MRAP2, RPS4Y2, TTTY10,
EIF1AY, SYNCRIP, SNX14, FRK, LOC100287632, MIR4464, BACH2, TTTY5, RBMY2FP, PCDH9, PRSS35, DCBLD1, GOPC, GJA1, FYN, CNR1, RBMY2EP, FAM184A, CYB5R4, OR11H12, TTTY13, NT5E, OPRM1, SGCZ, BRD7P3,
TMEM200A, GJA10, TMEM242, HTR1B, RWDD2A, PGM3, SNAP91, HLA-DQB2, HLA-DQA2, MAN1A1, L3MBTL3, IPCEF1, HSF2, SERINC1, LYRM2, MDN1, TMEM244, SLC35F1, CLVS2, TENT5A, DOP1A, UBE3D, ME1, MAP3K7, SAMD3,
SCAF8, LINC00602, LINC00473, TBC1D32, CLDN20, TFB1M, RPS6KA2-IT1, MIR1913, FABP7, SMPDL3A, TBXT, TRDN, C6orf58, CEP85L, CASP8AP2, C6orf118, PDE10A, CNKSR3, KDM5D, BCORP1, TXLNGY, TTTY14, ARHGAP18, PRR18, SFT2D1,
MPC1, LOC100289495, IRAK1BP1, HMGN3-AS1, KIAA0408, MTCL3, MIR3939, RNASET2, TAAR3P, IBTK, TAAR1, TAAR2, GTF2H5, PLN, THEMIS, AKAP7, SMLR1, CCR6, ASCC3, CEP43, SERAC1, ELOVL4, UTY, TTK, RNF217-AS1,
NOX3, USP9Y, SH3BGRL2, DDX3Y, ARG1, PKIB, PHIP, HMGN3, EPB41L2, GPR31, MIR3692, TAAR5, TPBG, GYG2P1, DYNLT1, LRBA, LAMA2, TULP4, HDDC2, RNF146, ECHDC1, RSPO3, TMSB4Y, LOC100287015, AFDN-DT,
CENPW, SYNJ2-IT1, DEFA10P, MYCT1, VIP, SNX9, MIR4466, OR2A4, CTAGE9, MED23, ENPP3, RNF217, DACT2, LCA5, NLGN4Y, NLGN4Y-AS1, LINC01621, TIAM2, SNORA33, SLC18B1, RPS12, SNORD101, SNORD100, VNN2, STX7,
VNN3P, TAAR8, TAAR6, VNN1, TAAR9, OSTCP1, OR4C46, PTPRK, PACRG-AS1, DKFZp451B082, CAHM, ZBTB2, DEFA4, DEFA6, TPD52L1, TTTY15, LINC01558, PLG, MIR3918, SYNJ2, CBLIF, FBXO5, MTRF1L, RGS17, TCP10L2,
ARID1B, HEY2, OR4D11, OR4D9, MS4A8, OR4D10, ANGPT2, UBXN1, C11ORF48, UQCC3, SNORA57, CSKMT, DCPH1, SLC22A6, LINC01013, LOC643623, CCN2, OR4A5, OR5A2, OR5AN1, AKAP12, MCPH1, TRMT11, MRPL16, TCN1,
PGA3, XKR5, OR10V2P, MS4A15, MS4A10, MS4A2, OOSP2, MS4A3, DEFA5, TTLL2, UNC93A, CLEC18C, BCKDHB, OR5A1, SYNE1, QKI, TCP10L3, LINC01312, TCF21, OR4D6, MS4A6E, MS4A12, MS4A14, MS4A7, MS4A13,
LINC00301, MS4A5, MS4A1, SYTL3

Low copy number (105):
ELF4, CHSY3, DNAH12, CACNA1B, GLI3, MIR3184, MIR423, SLC6A4, NSRP1, BLMH, GOSR1, RAB40C, TESK2, TMIGD1, TBC1D29P, CPD, SNX13, TEFM, DPRXP4, ADAP2, EFCAB5, SUZ12, STEAP1B, BBS9, MIR4733,
RNF135, ATAD5, NSDHL, LRRC37BP1, COPRS, UTP6, LOC439994, OTOA, ADCK1, CDCA7L, OR2T3, MIR193A, MIR4725, MIR365B, SSH2, UBL4A, CTNNA2, MIR4724, SDHAP2, MAD1L1, RAB11FIP4, GLO1, OMG, EVI2B, EVI2A,
ZNF827, POTEH, NUTM2A-AS1, LINC02901, CDK13, CERS6, FAM86DP, NF1, MYLK2, TPX2, MPP7, AGAP1, MIR3193, ID1, HCK, DUSP15, FOXS1, BCL2L1, COX4I2, SNTG2, HM13-AS1, NPAS3, CCM2L, MCTS2, TM9SF4,
HM13, LINC00028, PDRG1, TTLL9, POFUT1, TSPYL3, PLAGL2, XKR7, COMMD7, DEFB124, REM1, DEFB123, ANKRD6, DEFB119, DEFB121, DEFB122, DEFB118, C20orf203, MAPRE1, KIF3B, ASXL1, MIR548O2, BPIFB2, BPIFA4P, BPIFA2,
BPIFB6, BPIFB3, LOC149950, BPIFA1, BPIFB1
